Phenotype: resistance to miconazole
Species: Schizosaccharomyces pombe
Database: PomBase single-locus phenotype annotations
Description: An increased chemical resistance phenotype observed in the vegetative growth phase of the life cycle in which cells grow in the presence of a higher concentration of miconazole than normal.
Identifier: FYPO:0003860
Synonyms: resistance to miconazole during vegetative growth; resistant to miconazole
Parent terms: is a increased resistance to chemical during vegetative growth

Genes whose perturbation gives this phenotype (9):
- pku80 (Ku domain protein Pku80): pku80+ (wild_type, Overexpression, cell growth assay) PMID:21340088
- gyp2 (GTPase-activating protein Gyp2): gyp2+ (wild_type, Overexpression, cell growth assay) PMID:21340088
- win1 (MAP kinase kinase kinase Win1): win1delta (deletion, cell growth assay) PMID:26108447
- wis4 (MAP kinase kinase kinase Wis4): wis4delta (deletion, cell growth assay) PMID:26108447
- mcs4 (response regulator Mcs4): mcs4delta (deletion, cell growth assay) PMID:26108447
- erg11 (sterol 14-demethylase): erg11+ (wild_type, Overexpression, cell growth assay) PMID:21340088
- atf1 (Atf-CREB family transcription factor Atf1): atf1delta (deletion, cell growth assay) PMID:26108447
- sty1 (mitogen-activated protein kinase Sty1): sty1delta (deletion, cell growth assay) PMID:26108447
- alg12 (dolichyl-P-Man:Man(7)GlcNAc(2)-PP-dolichyl-alpha-1,6-mannosyltransferase): alg12+ (wild_type, Overexpression, cell growth assay) PMID:21340088
